microRNA set: GO0001952 regulation of cell matrix adhesion
Species: Rattus norvegicus
Database: miEAA, miRWalk GO mature

microRNAs (4):
rno-miR-1-3p, rno-miR-15b-5p, rno-miR-16-5p, rno-miR-9a-5p
